Organism: Homo sapiens
Source: KEA3, Cheng.PPI library
Content: binding partners compiled by Cheng and colleagues

Interacting proteins (5):
ARRB1, KRT31, MOB1A, STK24, YWHAB

Kinase: STK38L (serine/threonine kinase 38 like)
